Organism: Homo sapiens
Source: Enrichr library Pfam InterPro Domains
Set type: genes whose proteins contain a domain or belong to a family
Resource: ftp://ftp.ebi.ac.uk/pub/databases/interpro/

Genes (83):
- ASH2L (ASH2 like, histone lysine methyltransferase complex subunit)
- BSPRY (B-box and SPRY domain containing)
- BTN1A1 (butyrophilin subfamily 1 member A1)
- BTN2A1 (butyrophilin subfamily 2 member A1)
- BTN2A2 (butyrophilin subfamily 2 member A2)
- BTN2A3P (butyrophilin subfamily 2 member A3, pseudogene)
- BTN3A1 (butyrophilin subfamily 3 member A1)
- BTN3A3 (butyrophilin subfamily 3 member A3)
- BTNL3 (butyrophilin like 3)
- BTNL8 (butyrophilin like 8)
- BTNL9 (butyrophilin like 9)
- CMYA5 (cardiomyopathy associated 5)
- DDX1 (DEAD-box helicase 1)
- ERMAP (erythroblast membrane associated protein (Scianna blood group))
- FBXO45 (F-box protein 45)
- FSD1 (fibronectin type III and SPRY domain containing 1)
- FSD2 (fibronectin type III and SPRY domain containing 2)
- HERC1 (HECT and RLD domain containing E3 ubiquitin protein ligase family member 1)
- HNRNPU (heterogeneous nuclear ribonucleoprotein U)
- HNRNPUL1 (heterogeneous nuclear ribonucleoprotein U like 1)
- HNRNPUL2 (heterogeneous nuclear ribonucleoprotein U like 2)
- IPR003877
- LOC283116
- MEFV (MEFV innate immunity regulator, pyrin)
- MID1 (midline 1)
- MID2 (midline 2)
- RANBP10 (RAN binding protein 10)
- RANBP9 (RAN binding protein 9)
- RFPL1 (ret finger protein like 1)
- RFPL2 (ret finger protein like 2)
- RFPL3 (ret finger protein like 3)
- RFPL4B (ret finger protein like 4B)
- RNF123 (ring finger protein 123)
- RNF135 (ring finger protein 135)
- RNF39 (ring finger protein 39)
- RSPRY1 (ring finger and SPRY domain containing 1)
- RYR1 (ryanodine receptor 1)
- RYR3 (ryanodine receptor 3)
- SPRYD3 (SPRY domain containing 3)
- SPRYD4 (SPRY domain containing 4)
- SPRYD7 (SPRY domain containing 7)
- SPSB1 (splA/ryanodine receptor domain and SOCS box containing 1)
- SPSB2 (splA/ryanodine receptor domain and SOCS box containing 2)
- SPSB3 (splA/ryanodine receptor domain and SOCS box containing 3)
- SPSB4 (splA/ryanodine receptor domain and SOCS box containing 4)
- TRIM10 (tripartite motif containing 10)
- TRIM11 (tripartite motif containing 11)
- TRIM14 (tripartite motif containing 14)
- TRIM15 (tripartite motif containing 15)
- TRIM16 (tripartite motif containing 16)
- TRIM16L (tripartite motif containing 16 like (pseudogene))
- TRIM17 (tripartite motif containing 17)
- TRIM21 (tripartite motif containing 21)
- TRIM22 (tripartite motif containing 22)
- TRIM25 (tripartite motif containing 25)
- TRIM26 (tripartite motif containing 26)
- TRIM27 (tripartite motif containing 27)
- TRIM34 (tripartite motif containing 34)
- TRIM35 (tripartite motif containing 35)
- TRIM38 (tripartite motif containing 38)
- TRIM39 (tripartite motif containing 39)
- TRIM4 (tripartite motif containing 4)
- TRIM41 (tripartite motif containing 41)
- TRIM43 (tripartite motif containing 43)
- TRIM47 (tripartite motif containing 47)
- TRIM49 (tripartite motif containing 49)
- TRIM5 (tripartite motif containing 5)
- TRIM50 (tripartite motif containing 50)
- TRIM51 (tripartite motif-containing 51)
- TRIM58 (tripartite motif containing 58)
- TRIM6 (tripartite motif containing 6)
- TRIM60 (tripartite motif containing 60)
- TRIM62 (tripartite motif containing 62)
- TRIM65 (tripartite motif containing 65)
- TRIM67 (tripartite motif containing 67)
- TRIM68 (tripartite motif containing 68)
- TRIM69 (tripartite motif containing 69)
- TRIM7 (tripartite motif containing 7)
- TRIM72 (tripartite motif containing 72)
- TRIM75 (tripartite motif containing 75)
- TRIM9 (tripartite motif containing 9)
- TRIML1 (tripartite motif family like 1)
- TRIML2 (tripartite motif family like 2)

Gene set: SPRY rcpt
